Lynch syndrome ORPHA:144
Homo sapiens, Enrichr library Orphanet Augmented 2021

Set type: genes associated with a disease
Resource: http://www.orphadata.org/

Genes (111):
MSH6, PDS5A, RAD54B, RBAK, RFC1, SENP1, SOCS4, WDR75, PHF6, SMC3, ZNF678, CEP192, RBM27, NAA15, RAD21, ETAA1, ICE2, EPCAM, ANAPC1, TRMT11, SPICE1, SF3B1, OTUD6B, FANCM, CTDSPL2,
HEATR1, OPA1, CAND1, TGFBR2, SASS6, ATR, PPAT, PMS2, PARG, MLH1, UTP20, DNA2, AHCTF1, XPO4, WDR36, PIK3C2A, DCAF17, VPS13A, PRKDC, KRAS, BIRC6, FUBP1, WRN, KIF20B, RBM12B,
UBA6, GMPS, RAB3GAP2, ZZZ3, SMC2, TTC21B, LRPPRC, PMS1, ZNF644, TOP2B, MSH2, AQR, ASCC3, LIN9, ZNF510, NCBP1, XPO1, TAF2, ZGRF1, HAUS6, MSH3, MLH3, MATR3, INTS2, QSER1,
MIB1, RTTN, POLA1, USP45, FANCB, ZMYM1, UBE3A, ICE1, TASOR2, TOPBP1, HNRNPU, SMC6, RANBP2, CASP8AP2, MTREX, USP37, RIF1, G2E3, ARID2, ZNF92, ZNF770, ALG10, U2SURP, N4BP2, ALMS1,
SUV39H2, SKIC3, SMARCAD1, FAN1, PIK3CA, LTN1, WDHD1, ZNF138, XRCC5, PALB2, KNTC1
